herniated
Homo sapiens, Harmonizome dataset GeneRIF Biological Term Annotations

Set type: biological term
Association: gene-biological term associations from literature-supported statements describing functions of genes
Measurement: association by literature curation

Genes (10):
- ADAMTS4 (ADAM metallopeptidase with thrombospondin type 1 motif 4)
- ADAMTS5 (ADAM metallopeptidase with thrombospondin type 1 motif 5)
- CCR1 (C-C motif chemokine receptor 1)
- CXCL10 (C-X-C motif chemokine ligand 10)
- HIF1A (hypoxia inducible factor 1 subunit alpha)
- IL10 (interleukin 10)
- RANBP2 (RAN binding protein 2)
- TIMP2 (TIMP metallopeptidase inhibitor 2)
- TNFRSF1A (TNF receptor superfamily member 1A)
- TNFSF11 (TNF superfamily member 11)
